Compounds and their targets, DGIdb
Organism: Homo sapiens

GDC-2394: NLRP3 (modulator; GuideToPharmacology)
[125I]BH-NMB (HUMAN, MOUSE, RAT): NMBR (agonist; GuideToPharmacology)
NEUROMEDIN B (1-30) (HUMAN): NMBR (agonist; GuideToPharmacology); GRPR (agonist; GuideToPharmacology)
PHYLLOLITORIN: NMBR (agonist; GuideToPharmacology); GRPR (agonist; GuideToPharmacology)
BOMBESIN: NMBR (agonist; GuideToPharmacology); GRPR (agonist; GuideToPharmacology)
[125I][TYR4]BOMBESIN: NMBR (agonist; GuideToPharmacology); GRPR (agonist; GuideToPharmacology)
[LEU8]-PHYLLOLITORIN: NMBR (agonist; GuideToPharmacology); GRPR (agonist; GuideToPharmacology)
PD 165929: NMBR (inhibitor; GuideToPharmacology)
DNAL-CYC(CYS-TYR-DTRP-ORN-VAL)-NAL-NH2: NMBR (inhibitor; GuideToPharmacology)
[D-PHE6, LEU13, CPA14,ψ13-14]BOMBESIN-(6-14): NMBR (inhibitor; GuideToPharmacology); GRPR (inhibitor; GuideToPharmacology)
CPN-267: NMUR1 (agonist; GuideToPharmacology)
CPN-223: NMUR1 (agonist; GuideToPharmacology)
COMPOUND 5D [PMID: 25815150]: NMUR1 (agonist; GuideToPharmacology)
COMPOUND 8D [PMID: 24999562]: NMUR1 (agonist; GuideToPharmacology)
NEUROMEDIN U-8: NMUR1 (agonist; GuideToPharmacology); NMUR2 (agonist; GuideToPharmacology)
NM4-C16: NMUR1 (agonist; GuideToPharmacology); NMUR2 (agonist; GuideToPharmacology)
HAS-NMU: NMUR1 (agonist; GuideToPharmacology); NMUR2 (agonist; GuideToPharmacology)
NEUROMEDIN U-23: NMUR1 (agonist; GuideToPharmacology); NMUR2 (agonist; GuideToPharmacology)
PEG40-NMU: NMUR1 (agonist; GuideToPharmacology); NMUR2 (agonist; GuideToPharmacology)
NEUROMEDIN U-25: NMUR1 (agonist; GuideToPharmacology); NMUR2 (agonist; GuideToPharmacology)
[125I]NEUROMEDIN U-23 (RAT): NMUR1 (agonist; GuideToPharmacology); NMUR2 (agonist; GuideToPharmacology)
CPN-219: NMUR2 (agonist; GuideToPharmacology)
NY0116: NMUR2 (agonist; GuideToPharmacology)
CPN-116: NMUR2 (agonist; GuideToPharmacology)
COMPOUND NRA 4 [PMID: 25262941]: NMUR2 (agonist; GuideToPharmacology)
COMPOUND 6B [PMID: 24999562]: NMUR2 (agonist; GuideToPharmacology)
[125I]NEUROMEDIN U-8 (PIG): NMUR2 (agonist; GuideToPharmacology); NMUR1 (agonist; GuideToPharmacology)
[125I]NEUROMEDIN U-25 (HUMAN): NMUR2 (agonist; GuideToPharmacology); NMUR1 (agonist; GuideToPharmacology)
NEUROMEDIN S-33: NMUR2 (agonist; GuideToPharmacology); NMUR1 (agonist; GuideToPharmacology)
R-PSOP: NMUR2 (inhibitor; GuideToPharmacology)
TRACHEAL CYTOTOXIN: NOD1 (DTC)
MESO-DAP: NOD1 (agonist; GuideToPharmacology)
ML130: NOD1 (inhibitor; GuideToPharmacology); NOD2 (inhibitor; GuideToPharmacology)
MURABUTIDE: NOD2 (DTC)
GNF-PF-3971: NOD2 (DTC); NOD1 (DTC)
2-(4-ISOPROPYLPHENYL)BENZOTHIAZOLE: NOD2 (DTC); PAX8 (DTC)
INARIGIVIR SOPROXIL: NOD2 (TTD); RIGI (TTD)
MIFAMURTIDE: NOD2 (other/unknown; ChEMBL)
RECOMBINANT FIBROBLAST GROWTH FACTOR 4: NODAL (NCI)
TOPOISOMERASE-I INHIBITOR: NOP2 (NCI)
